hsa-miR-567
Homo sapiens, Harmonizome dataset TargetScan Predicted Nonconserved microRNA Targets

microRNA 567. microRNAs (miRNAs) are short (20-24 nt) non-coding RNAs that are involved in post-transcriptional regulation of gene expression in multicellular organisms by affecting both the stability and translation of mRNAs. miRNAs are transcribed by RNA polymerase II as part of capped and polyadenylated primary transcripts (pri-miRNAs) that can be either protein-coding or non-coding. The primary transcript is cleaved by the Drosha ribonuclease III enzyme to produce an approximately 70-nt stem-loop precursor miRNA (pre-miRNA), which is further cleaved by the cytoplasmic Dicer ribonuclease to generate the mature miRNA and antisense miRNA star (miRNA*) products. The mature miRNA is incorporated into a RNA-induced silencing complex (RISC), which recognizes target mRNAs through imperfect base pairing with the miRNA and most commonly results in translational inhibition or destabilization of the target mRNA. The RefSeq represents the predicted microRNA stem-loop. [provided by RefSeq, Sep 2009] (NCBI Entrez Gene Database, 693152)

Link: http://www.targetscan.org/cgi-bin/targetscan/vert_70/targetscan.cgi?mirg=hsa-miR-567
Set type: microRNA
Association: target gene-microRNA associations predicted using nonconserved miRNA seed sequences
Measurement: association by computational motif search

Genes (421):
WASF1, TRMT5, FOXI2, ELP3, ANGPTL3, ADGRL2, SLC25A31, FLT1, TOMM20, ZNF75A, DPY19L3, BRK1, NCKAP1, TBCEL, U2AF1, ABITRAM, ZNF354C, DDX60, CEP162, CR2, CAMK4, AVL9, ZNF287, ETFRF1, PRDX3,
ANKRD31, CCBE1, RAB7A, PSAT1, UBR3, BEST3, ZNF140, CFAP97D1, ATXN3, HLA-DRA, JCAD, GLRX3, FANCD2, GSTA2, PFDN4, HLA-F, FERRY3, RAB27A, CNIH3, GPR107, WSB1, FXYD3, FCGR3A, GSTA1, FCGR3B,
TAF9B, PNRC1, CIMIP6, LHFPL6, GDPD1, ABCG1, MAGEA3, ANKHD1, MAGEA6, ATXN10, PTPRJ, NKAIN4, LOC253044, SFMBT1, SYNE1, RNF11, CLDN11, BORCS7, PDLIM3, TRIM49C, PKHD1, TCF3, TRIM49, LRRC19, RANBP17,
B3GALNT2, RPL31, GFPT2, ANKS1B, TGFBRAP1, MRPL35, PPTC7, FHIP2A, SH3RF2, KIF2A, SOX15, CREBL2, DPYD, OSBPL10, ADH7, TBCK, ZNF880, PARPBP, HEMGN, LZTFL1, NAALAD2, A4GNT, OR11A1, CCDC170, SKIL,
TRMT13, RND3, RNLS, SWAP70, STRN3, LIX1, KCNAB3, SLC66A3, TXLNB, ARAP2, KCNJ16, CALB1, EPB41L5, ABHD16A, MLF1, SLITRK4, ALG10B, ELAPOR1, ZNF684, FAM76A, WDR64, GPC5, ADAMTS16, ARHGAP24, WWP1,
ODAPH, GPM6B, ALDH1A1, AQP11, FUS, ZNF816-ZNF321P, TRAK2, ABCC4, SCN8A, AKT3, EFR3A, SESTD1, KIR2DS4, ROCK1, HSPA4L, OST4, ERLEC1, NNT, SGMS1, GYG1, SAA2, TMEM70, MPV17L, GPR183, POLR2K,
RHOT1, BTAF1, SMC1B, DUSP26, HSD17B13, ERGIC2, INSIG2, CALCRL, C22orf39, LARP4, CLEC4D, KIR2DL4, KCNAB1, LRBA, ANKRD29, KIR2DS2, ZXDB, AKAP5, HSPH1, FERMT1, ATG5, SMCO3, PBX2, KIR2DL2, EIF1AY,
RIMKLB, VN1R1, B3GNT2, KIR2DL1, SLC18A2, GRAMD1C, KIR2DL3, PLD5, KIR2DS5, SLC25A40, AFG3L2, ZNF28, CLCA2, ERRFI1, CCDC112, KIR3DL2, KIR3DL1, MAP9, JAG1, KANSL1L, PTAFR, ZNF225, TASP1, LRP12, ALG13,
PCMTD1, WDR44, AGO4, FLCN, ENAM, SAP18, RBBP9, ENPP1, BBS1, TTLL4, CDC37L1, MTMR6, MFSD8, MED10, MRPS30, LRRC58, SNTB2, PERP, TLR2, UBE4B, SMAP1, COX15, PDCD6IP, LAMP3, DDX53,
TMEM135, TMEM45B, ESRP1, MKRN2, UFM1, AGBL3, DCSTAMP, IRF2BP2, SLC4A8, GDAP2, ILF3, DCC, DIS3, PXDNL, ME2, NCBP1, CCR6, LYVE1, FNIP1, ABHD6, PNN, SLC44A1, FAM3C, ADGRG7, CCDC68,
SLC13A1, TRAPPC6B, LAMC3, SRP14, C4orf33, CASP10, STK26, SKP1, CACNB4, METTL4, ANKMY2, POLR3G, SDC2, TRAPPC13, SCD, RYK, NANOG, ARMCX3, SCO1, AKAIN1, DCANP1, TMEM242, EPPIN, DLG2, PCNP,
RBM43, PLAT, MTF2, LCMT2, TMED5, MR1, IBSP, PMP2, MIER1, EMP1, CLIP1, TEX55, USP33, KLRD1, SLC30A9, XKR9, TRAM1, HAUS2, CHML, COL25A1, KRTAP4-8, RS1, DDHD2, PCLO, RARRES1,
DST, IGF1R, TAS2R20, ATM, CPED1, OGT, ZFP1, STXBP5, NIPAL2, RPL15, FSCB, TDP1, TBL1XR1, MAGOHB, CBX1, ABRACL, EDNRB, BORA, SEPTIN8, AK9, CSF1R, UBR2, ATG14, TBC1D4, LMLN,
TUSC3, BRIP1, COA5, ZNF468, ZNF12, SMG6, PLA2G12A, GPAM, RLIG1, ZNF596, SPC25, ASCC1, EIF5AL1, TMEM132C, SH3RF1, BRCA2, MOSPD2, ARL14EPL, CNBP, MB21D2, COMMD5, ALCAM, CAND1, ADAMTSL3, PLS3,
LRIG3, WDR31, SIK3, FZD6, DPH6, LIPA, RUFY2, FAM32A, EREG, TMF1, CHST3, LIMA1, CCT5, LRRC1, RNF144B, GATA6, GSK3B, PRKAR2B, PALLD, MXRA7, NTS, ZNF441, TMPO, PBLD, PIK3R6,
PRDM15, TRPM8, DISC1, PHAX, REPS1, STX6, PITPNC1, ZNF182, ZNF25, APAF1, SMAD1, SLC9A4, CUL2, ERAP2, AKAP7, CAMK2D, TSSK1B, DUSP8, LRRC34, TRIM5, CREBZF, ANKFY1, TRDN, NHLRC2, KCNMA1,
MAMDC2, DNAJC8, ZNF333, DESI2, NEK7, MCEMP1, CCDC102B, RBM27, CCDC6, C21orf91, YLPM1, ZMYND11, SSMEM1, SIKE1, IKZF3, CCDC71L, EDA2R, NUDT21, PRRG1, CXCL8, LYRM2
